Organism: Mus musculus
Source: TFLink, small- and large-scale evidence (part 1 of 3)

Targets (7764):
Gtpbp6, Agbl4, Tbrg1, Cimap2, Ubn1, Fam161a, Abcg2, Abca4, Zfp113, Nfyb, Ddhd2, Mpp1, Slc9a7, Lpcat1, Marchf5, Ppp2r5e, 4933424G06Rik, Ildr2, Mad2l1, Bpnt1, Kif15, Ephx2, Vma12, Snx3, Rap2c,
Mtg1, Itgav, Slc10a4, Gabpb1, Pex11g, Gnpda1, Med6, Isoc2a, Sh3bp1, Dlc1, Fitm2, Commd2, Cox14, Inpp5k, Bcl11a, Smad9, Shisal2a, Dhx16, Zfp788, Ptpn20, Slc43a3, Zfp185, Raver2, Tmem88, Prrg4,
Ttll10, Brsk2, Emc3, Dyrk1a, H2-K1, Bloc1s3, Map4k2, Smyd5, Abca14, Mapkbp1, Trim13, Ptp4a3, Lgals8, Exosc2, Spata1, Ndufs1, Pbx1, Kat14, Rbm15, Ngly1, Hexim2, Nipsnap3b, Fra10ac1, Selenos, Rnd2,
Gopc, Ankrd44, Nol7, Pcsk4, Castor1, Arl2, Lacc1, Chchd2, Barhl1, Pde5a, Stx16, Pak1, Stk11, Ccnd2, Cbx8, Entr1, Senp3, Gpank1, Abca2, Psmd5, Tmed7, Haus2, Slc43a1, Kmt2a, Efemp1,
St8sia1, Akap10, Csnk1e, Dynll2, Vps25, Ap2a2, Dhx40, Sox12, Sp3, Tlcd4, Nek1, Nol6, Evc2, Abcf1, Lsm3, Mrfap1, Cdc42se1, Gm10719, Zmat3, Prkcb, Fam76b, Thumpd3, Arhgap26, Xpc, Ppm1f,
Crhr2, Kcnb1, Cacna1c, Col2a1, Fndc5, Nt5c3b, Stau1, Ppcdc, Lin28a, Bbs5, Hdac11, Cep57, Hapln4, Shkbp1, Kif1c, Zhx3, Bcat1, Acer2, Mtrex, Fbh1, Rnf111, Slc26a5, Fndc3a, Kifc5b, Tagln2,
Sema4a, Bend6, Ccna1, Top1mt, Rpp25, Gng5, Bltp3a, Atat1, Nubpl, Commd8, Bend7, Sorbs2, Fem1b, Pigg, Smc1b, T, Tgs1, Ifitm7, Rimklb, Osbpl9, Wdr12, Iqank1, Slc24a5, Ggnbp2, Pdcd6,
Hlcs, Sult2a4, Clcn3, Coq6, Cab39l, Gapdh, Trabd, Arhgef5, Asap2, Rps17, Nvl, Hpca, Neil1, Tox3, Rfk, Camta1, Nrdc, Fbxo43, Thumpd1, N4bp2l1, Pgm5, Dcaf17, Usp21, Btc, Akap8l,
Tmem9b, Ttc3, Mt3, Dcaf12, Inpp4a, Ankrd42, Slc7a3, Map3k1, Cxcl16, Slc61a1, Riok3, Lrrcc1, Map2k2, Mta1, Rab40c, Sncb, Slc9a1, Cntnap4, Zdhhc8, Gm4779, Spg7, Pno1, Patj, Aqp5, Pak3,
Hormad1, Fam241a, Hfm1, Pde4c, Sfmbt2, Med10, Srsf12, Furin, Kif7, Hax1, Emid1, Hsp90aa1, Frmd5, Ppid, Mff, Tecpr1, Snx7, Spopl, Slc12a4, Dnajc4, Pianp, Zfp668, Nwd1, Cxadr, Gm10800,
Tmem143, Ska1, Odad1, Psmb6, Dcst1, Hvcn1, Sarm1, Slco4a1, Aqr, Syf2, Zfp866, Jrkl, Ppp1r1a, Slc25a23, Spcs2, Zfp637, Rad51ap1, Irak3, Cep19, Ccm2l, Snip1, Ttyh2, Smyd2, Lifr, Cntd1,
Psen1, Rab3b, Dpm1, Topaz1, Btg2, Daxx, Alox12, Dhcr7, Ppp2r5a, B3gnt2, Nars1, Ift25, Oprd1, Tbc1d20, Prkrip1, Pold1, Myef2, Myh9, Zfp82, Ikbkb, Tmem237, Chrd, Chd6, Slc25a17, Lingo2,
Nip7, Slc37a1, Scn8a, Shisa4, Plin3, Dnase2a, Rab35, Pank1, Mavs, Tbc1d17, Gatd1, Supt20, Snx19, Zfp384, Kcnn1, Bri3bp, Stt3a, Mpv17, Aldh7a1, Nrm, Aak1, Prodh2, Chmp5, Pdss2, Ralgds,
Ccnd1, Rnf146, Pde7a, Nceh1, Nhlrc4, Bmp2, Meaf6, Rpl23a, Dhx8, Phlda2, Wipf2, Gm12258, Rbbp5, Des, Garnl3, Rnf220, Btbd7, Enkur, Zfp408, C1qbp, Lrfn1, Slc6a7, Itgb3bp, Irf2, Gm21863,
Armc8, Ak6, Srpra, Eno4, Stk11ip, Kif18b, Ipo9, Ctsc, Chd1l, Rft1, Abcc4, Cx3cl1, Nptx1, Ctsa, Asb6, Mettl15, Slc36a1, Zbtb8b, Ddx20, Ndufaf4, Knstrn, Prpf39, Rpl12, Gaa, Rrn3,
Dennd4b, Nek2, Zcchc8, Mettl25b, Vamp8, Tcea1, Cbx1, Ccnf, Hmx3, Alg14, Ankrd60, Oscp1, Rpia, Wdhd1, Psmc4, Purg, Faxc, Mreg, Zic4, Ccndbp1, Utp18, Cenph, Kremen1, Trnp1, Vti1b,
Spata22, Banf1, Foxred1, Thrb, A130057D12Rik, Lipg, Neu3, Arhgap11a, Tmem127, Plcg1, Bmper, Eif4a2, Fancb, Mbd4, Tmem38a, Ndrg2, Skic8, Zfhx3, Polr3c, Pcolce, Atp8b2, Slc15a4, Sharpin, Lrrc61, Nr2c1,
Ppm1l, Prelid1, Lig1, Tnni3, Pja1, Pdk1, Pex13, Ift88, Ldhd, Phip, Snapc2, Axin1, Kcna1, Lhx6, Sestd1, Mnmip1, Rsu1, Syngr3, Sertad2, Plek2, Lsm10, Ift52, Ecpas, L3mbtl4, Rab11fip5,
Cbln2, Slc7a5, Proser1, Brap, Spata13, Rnf6, Scnn1a, Rgs12, Rnft2, Dppa5a, Pacsin2, Lepr, Airim, Prss44, Kcnh4, Tomm7, Tmem63b, Kank3, Pycr1, Cramp1, Pask, Tmem260, Tamm41, Tle2, Ctbp2,
Nfx1, Ptger1, Msh5, Pcyox1l, Cd37, Ciao1, Bcs1l, Zfp207, Ppp1r16a, Lnpk, H2az1, Mapkapk5, Mrpl39, Eva1a, Gm21985, Cdc7, Rps25, Ing5, Zbtb43, Igsf9, Zbtb26, Kcnq5, Paqr3, Rbx1, Slc25a43,
Cuedc2, Wdr62, Pofut2, Tmem138, Myadm, Fbxw2, Hyi, Fzd8, Rnf149, Psma2, Zbtb48, Slc44a1, Tapt1, Pim2, Psmd6, Nptn, Wdr17, Pigu, Zmym6, Sertm1, Gramd2b, Rnf182, Asphd2, Agrn, Gcdh,
Pitpnb, Ccdc85a, Kansl3, Axin2, Hoxa11, Gtf3c3, Adprm, Vstm2a, Nell1, Zfx, Tead2, Psmb8, Tsc1, Loxl1, Capn10, Rasal3, Cfap298, Eme1, Nr6a1, Tmprss12, Prpf40a, Adk, Dok7, Syt7, Slc4a4,
Zmynd15, Zfp696, Il6st, Btbd2, Nfkbid, Tmed2, Zfp473, Tzmp1, Rps6kb2, Gmeb2, Fhip1b, Clu, Phb2, Smg5, Sbspon, Rimkla, Pole3, Prepl, Tcf7, Eci1, Slmap, Calm3, Ost4, Slc7a6os, Rasl2-9,
Fech, Gbe1, Lmbr1, Far1, Nav3, Zfp334, Slc38a9, Gcgr, Med13, 4933428G20Rik, Rccd1, Epb41l5, Snx33, Calcoco1, Plaat1, Cdk11b, Dync1i1, Spint1, Las1l, Map4k5, Tmem97, Ap5s1, Slc25a5, Cggbp1, Il3ra,
Rph3a, Snrpg, Hdac6, Dennd2a, Rab15, Spats1, Mt1, Zranb3, Gal3st3, Esf1, Dmxl1, Commd6, Smc2, Rexo1, Ago2, Ccdc157, Pex5l, Tsfm, Wfdc2, Tmem230, Slc19a2, Tent2, Ciapin1, Git2, Egln2,
Ift46, Crip2, Tcf7l2, Mpc2, Akap1, Chrna7, Lyar, Oaz1, 4930444P10Rik, Ssh3, Elavl2, Coxfa4, Trim46, Numbl, Arv1, Cdc123, Kmt5c, Eif1ax, Prpf4, Zzef1, Nme6, Rwdd3, Syt3, Prorsd1, Derl2,
Csnk2a2, C730034F03Rik, Etv3, Vwa5b2, Nsun3, Pet100, Hnrnpu, Ccdc134, Mzf1, Pmf1, Hemk1, Ecd, Araf, Ap4m1, Cflar, Txnip, Kif14, Nt5m, Ciao3, Arhgef25, Smim7, Slc2a1, Klhl25, Efcab11, Tnik,
Ccdc68, Gkap1, Rabggta, Mterf3, Tbc1d25, Gdi1, Myh10, Psmb4, Wbp11, Dnajc22, Patl1, Polr1d, Ganab, Mark2, Elf1, Ramacl, Borcs7, Mfsd2b, Pcnx3, Tram2, Sf1, Phf24, Cntn2, Laptm5, Cep70,
Wdr37, Thap3, Tdrd1, Mrpl22, Irx2, Alad, Timm8b, Slc35a2, Acap3, Rab5c, Dab2, Kdm7a, Ints9, Clec16a, Pgghg, Dmrt2, Acan, Lars2, Park7, Card19, Plagl2, Cltc, Sptbn1, Sra1, Mapk13,
Abi2, Mrpl30, Ifrd2, 1500011B03Rik, Rint1, Reps2, Smim1, Mta2, Cerkl, Cox19, Pgap1, Nicol1, Tep1, Tmem44, Scg5, Txlna, Kat7, Ubap2l, Polr1has, Dzip3, Mtif2, Brd10, Sco2, Cdc40, Stx1b,
Cep128, Gpatch1, Stk32c, Bop1, Hmox2, Galt, Ppm1e, Yars2, Tbrg4, Mbd2, Mettl13, Agtr1a, Trim44, Yars1, Rbm39, Insig2, Skic2, Gpat4, Has3, Ndst3, Smim41, Rfx7, Ptms, Sgip1, Usp35,
Tbc1d14, Sod2, Hmgcll1, Ifitm10, Rusf1, Isl1, Slc25a53, Ndufab1, Eif3d, Mroh8, Fbln5, Arhgef28, Mycl, Mtch1, Mmd2, Peg3, Mvb12b, Mad2l2, Lyrm7, Svil, Pms1, Patz1, Lmo4, Foxo4, Mon1b,
Pdlim7, Oaf, Cdc73, Polg2, Nop53, Ddx24, Serinc1, Fau, Dot1l, Mc5r, Prrc2a, Mctp1, Ccdc127, Atg7, Ly6e, Rpl13, Gem, Kif26b, Galnt7, Itga2, Pabpc1, Dipk1b, Taf9, Dnajc25, Pik3ap1,
C1qtnf2, Casp9, Zfp583, Kcnk2, Tmem45a, Scamp3, Nudt6, Rplp0, Cdc14b, Tnfrsf25, Smtn, Atrx, Dis3l2, Stk16, Farp2, Ccbe1, Prss45, Als2, E2f2, Aspa, Klhl36, Tssc4, Hook2, Rbks, Neurl1b,
Tomm20l, Prss21, Blm, Gscdt, Nxph4, Arid3a, Cnpy3, Eps15l1, Atcay, Hps1, Pigm, Vrk3, Spart, Mpzl1, Lgals3bp, Abcc5, Tbx20, Pkib, Crnkl1, St6galnac3, Tmem179b, Gphn, Cdkl2, Dlg5, Sh3gl3,
Rpl35, Spesp1, Nop56, Psmd9, Telo2, Frmd6, Orai1, Jph3, Jdp2, Ptbp3, Rb1, Hbs1l, Nup85, Brd1, Aarsd1, Ubxn6, Dhh, B9d2, Arhgap30, Cdk6, Pcgf1, Antkmt, Phf23, Snx8, Gm21974,
Sun1, Tmem183a, Med13l, Adam22, Mydgf, Me1, Lrrc8b, Tpd52l1, Ube2r2, Cebpz, 2310061I04Rik, Osgin2, Fbxl7, Slc13a5, Pdcd2, Taf6l, Arg2, Atg101, Ankzf1, Nrsn1, Chek2, Wdr86, Tchp, Capza2, Tmem126b,
Atxn1, Zfp641, Samd10, Mtcl2, Lrp8, Ift54, Fbl, Itm2c, Pphln1, Osr2, Chrdl2, Zdhhc2, Optn, Atp1b3, Plod2, Cdca7l, Lypd1, Pmvk, Fgf11, Tmem185a, Atp4a, Otx1, Kif24, Cilp2, Chrm2,
Zfp46, Irf5, Pcm1, Fibcd1, Lgi2, Zpr1, Grik3, Top3b, Eif3h, 2310022A10Rik, Rcc1, Polrmt, Dennd1a, Rrp8, Gsto2, Chkb, Kcnq3, Moap1, Hs2st1, Ssbp3, Prpf38a, Dus3l, Yeats2, Nrep, Zfp266,
Zbed4, Nek5, Heatr6, Dysf, Adck1, Anxa2, Rnf130, Paqr9, Csrnp3, Znrd2, Metap1d, Cracr2b, Akt2, Cd82, Tmed3, Zbtb5, Raph1, Efemp2, Zfp57, Prr19, Zfp580, Aurka, Scn4b, Dcxr, Large1,
Il11ra1, Ythdf1, Klf11, Brd3, Cat, Ptpn14, Fuz, Fgf21, Gas7, Usp1, Map9, Pbrm1, Relt, Rab3d, Wasf2, Zscan29, Wdr35, Acot7, Mettl23, Ttll9, Arid4a, Tmc4, Arhgap42, Zfp41, Mark1,
Scaf8, Ethe1, Znhit1, Qki, Pdlim3, Cadps2, Plekho2, Sp1, Arid4b, Desi2, Ngdn, Ube2e3, Cdca7, Catsperd, Zbtb8os, Slc1a5, Clic5, Hcn3, Nol4, Ribc2, Adgrl3, Tor2a, Tdrd3, Lipt1, Aff1,
Mrps17, Snd1, Zfp106, Jph2, Adra1b, Farsa, Lca5, Dbf4, Nxph2, Phkg2, Rpl23, Mapre2, Pabpc4, Atxn7l3, Cit, Pard3, Ovol1, Pabpc1l, Slc30a9, Cand2, Tmem184b, Abhd17a, Ccdc34, Rrp15, Cdc42ep1,
Alpk3, Tfam, Bmpr2, Nsd3, Vps33b, Rhbdd2, Xrra1, Crot, Fam193b, Clec4g, Mlec, Bahd1, Plekhf1, Nsun2, Slc39a11, Lrrc27, Crtc3, Nudt8, Zfp326, Mboat1, Adamts18, Rwdd4a, Grhl1, Raf1, Aldh16a1,
Tlk1, Wwc2, Gstm4, D17H6S53E, Amdhd2, Ehd3, Chchd2l2, Eif4a3, Rps23, Zbtb18, Ankhd1, Ssr2, Olfml2b, Ints6, Shisa3, Ckap2l, Scrib, Cotl1, Asb13, Tulp3, Prkcsh, Lrrc36, Metap2, Brpf3, Prmt7,
Btbd10, Cpt2, Yipf6, Thsd7a, Capns1, Myrf, Ppm1a, Limk2, Ier5l, Palm3, Wnt7a, Sae1, Prr14l, Pikfyve, Atox1, H2ac13, Cdh24, Hnrnph1, Col24a1, Rps15, Gulp1, Shank1, Ahdc1, Tbr1, Ino80b,
Oxsr1, Rhof, Rps20, Mtcp1, Trappc14, Dusp15, Phlda1, Tppp3, Adad2, Abcb6, Tatdn3, Zfp120, Zfp579, Inka1, Bmp7, Tom1l1, Ext1, Ankrd13c, Snx5, Magohb, Lat2, Wbp4, Ormdl1, Trmt10a, Clcc1,
Gpx4, Sucla2, Rnh1, Vangl1, Kif19a, Hdac4, Ginm1, Chmp6, Tceanc, Zfp879, Agtpbp1, Serhl, Rdh13, Stag1, Lypla1, Ndc80, Neil3, Chchd4, Dcps, Emc7, Poc1a, Rasgrp1, Mob4, Kxd1, Sgca,
Fbxo8, Kcnmb4, Atp8b1, Tnfrsf11a, Snai3, Ncstn, Actl6b, Zfp146, Tor1a, Matk, Dynlt2b, Mau2, Mapk1, Epn1, Stxbp1, Rpl13a, Acvr1c, Fbxo48, Ptprb, Tex10, Arhgef4, Vdac2, Fip1l1, Rpl34, Mageb3,
Tomm6, Tdh, Trim23, Tvp23b, Zbtb41, Arl8a, Klf8, Slc7a10, Foxa3, Srsf4, Hypk, Ccnb1, Drc3, Rbpms, Slpi, Ucp1, Accs, Akr1a1, Bacc1, Rtbdn, Sart1, Cdk17, Tmcc1, Chdh, Sms,
Sart3, Cox8b, Sh3tc1, Tmem235, Pex7, Pigl, Slc25a39, Slc16a3, Selenoi, Nbeal1, Adra1a, Gpr139, Mettl21a, Kptn, Tmem216, Cox5b-ps, Dus2, Mitf, Bpifb5, Azin2, Rell2, Adcyap1r1, Socs2, Rfx5, Lck,
Ash2l, Cdc37, Tmem267, Clgn, Fgd5, Begain, Arhgef18, Tsku, Esrrb, Pax6, Ttc9, Btbd9, Hace1, Dnaja2, Ngb, Ankrd10, Uxs1, Shox2, Tnfrsf19, Vwa8, Tmem107, Helq, Ano5, Alg3, Ring1,
Pros1, Cfap210, Ranbp9, Pxdc1, Ppip5k1, P2rx7, Unc79, Ecsit, Mbd5, Hsd17b7, Dhcr24, Ghr, Gan, Usp12, Shc1, Plpp4, Zfp51, Sec61a2, Hdlbp, Pigo, Supt5, Gch1, Sir2l1, Garin5a, Zfp26,
Utp23, Efhd2, Rpap1, Rnf181, Ksr1, Mix23, Tmem200c, Tgif1, Zmynd11, Ark2n, Etl4, Pcsk1n, Aldh1a2, Atp5f1d, Dscc1, Lamtor1, Zscan22, Adgrb3, Cmtm1, Txnl4a, Cc2d1b, Brox, Magt1, Mttp, Ccdc121rt3,
Amz1, Dbt, Hmgcl, Pctp, Fam168b, Akap5, Idi1, Shb, Kri1, Rbak, Anxa6, Unc5d, Cyb5b, Mrpl50, Abcc10, Chaf1a, Tinagl1, Comt, Vps8, Senp8, Tspan4, Slx4, Cenpu, Me3, Lancl1,
Plch2, Coq8a, Ppig, Lingo3, Dolk, Sorcs3, Pabir1, Unc5cl, Tmem271rt, Pdcd6ip, Gpr160, Slc12a9, Mks1, Palld, Tspan17, Kpna1, Tns1, Arid1a, Fbxo2, Tmem62, Slc45a1, Clhc1, Chd7, Gtpbp3, Hmcn1,
Cyth2, Syde1, Stx2, Comp, Shisa7, Sarnp, Ints11, Gpt, Llgl2, Rufy2, Cald1, Txnl4b, Skap1, Mtres1, Ntsr1, U2af2, Kank2, Cchcr1, Aldoa, Brcc3, Psmb7, Carmil3, Nsdhl, Fbxo7, Rmnd5a,
Cdin1, Zbtb42, Gna11, Mlkl, Usp18, Edn3, Lyplal1, Slc75a1, Olfm1, Gfus, Morc2a, Fos, Brd9, Nr4a3, Coa6, Scrn2, Tigd5, Hjurp, Lsm2, Tex26, Spats2, Ticam1, Exosc7, Msh3, Ca4,
Med27, Mogs, Moxd1, Strbp, Mrpl17, Adamts20, Zfp994, Zfand4, Fnbp1, Siae, Clpb, Mia3, Vstm2b, Rchy1, Tctn1, Hp1bp3, Xkr4, Pank2, Rsl24d1, Pgk1, Exoc3, Aga, Matr3, Scn1b, Luc7l2,
Hras, Nfatc2, Mtcl1, Acad9, Atp6v1g2, Scg3, Wwp2, Rasl10b, Kif3b, Zfp423, Stox1, Nlgn3, Dr1, Smarce1, Rps6ka4, Grik2, Cwh43, Fbxl13, Ergic3, Nmnat1, Foxk2, Polr1h, Gng7, Tmc7, Ralb,
Wipi2, Naa15, Nucleolin, Mtmr12, Slc25a32, Klhdc8b, Evc, Anks3, Them4, Pkdrej, Nusap1, Adgrb2, Fam161b, Zfp280d, Mrpl13, Hdhd3, Ccna2, Fxr2, Gm10308, Oxr1, Prnp, Apoo, Tex19.1, Napa, Mgarp,
Bbx, Slco5a1, Nmd3, Stx4a, Mfge8, Trmt13, Klhl13, Cux2, Rab2b, Lats2, Gfm2, Ranbp1, Pkp4, Cyb561d1, Rnf144b, Ube4b, Dmac2l, Brk1, Odad3, Nynrin, Cdhr5, Lhfpl5, Mrpl55, Ftsj3, Prkab1,
2700049A03Rik, Rbl2, Adck2, Adcy4, Plekhm1, Trex1, Wdr83os, Hnrnpdl, Paxip1, Rgs3, Aifm3, Raet1e, Rpf2, Nbl1, Zbed3, Dhx30, Lcp1, Tmem229b, Mrpl10, Tspan7, Gemin6, Pnpla2, Sfxn1, Adgra3, Pcsk6,
Greb1, Ercc6l2, Arhgap33, Gatb, Cd59b, Fcsk, Zfp516, Cd164l2, Crybg2, Phf7, Cox5b, Flot2, Rpl9, Nxph1, Zfp566, Ahctf1, Gramd1b, Kcnc2, Mbnl1, Depdc5, Hip1, Ubl4a, Chic2, Slc25a19, Fpgt,
Tmed9, Gm28051, Epha7, Lrpap1, Cox7a2l, Mmab, Med25, Gabrq, Ric8b, Snrpc, Tnfrsf9, Arhgap27, Txndc9, Sdhc, Mus81, Tbl1x, Coxfa4l3, Cdc20b, Uhmk1, Pigt, Gm20441, Arhgap29, Wdr45b, Zfp850, Ppp1r3b,
Ugp2, Otp, Sec63, Tbc1d1, Nr2c2, Mia2, Tom1, Dag1, Cryba2, Eya1, Mfap3l, Hs1bp3, Dclre1b, Sri, Acat2, Fmnl3, Ttc34, Nek11, Vrk2, Lrwd1, Sirt7, Zbtb4, Tlcd2, Tmem117, Lemd3,
Pdp2, Chrnb2, Zfp691, Selenof, Ap1m1, Pmepa1, Gtf2f2, Exog, Immp1l, Cdk5rap3, Pcdh17, Tet1, Bcl2l12, Trabd2b, N4bp3, Adamtsl4, Piga, Tmtc3, Lasp1, Cox15, BC106179, Nf2, Nudt16, Map4k4, Gadd45g,
Grid2ip, Sertad1, Grk4, Cdc25c, Arid1b, Pla2g6, Katna1, Slc22a5, Timm17b, Atf7, Nebl, Eya3, Zfand2b, Mapre1, Dclk3, Copz2, Wrap73, Mrm1, Hibch, Sugp1, Rpf1, Dhfr, Ndufb6, Ak1, Zswim6,
Trim17, Lancl2, Mlf1, Kdm3a, Mcm8, Ttc7, Nudt18, Vps13a, Limch1, Ablim1, Npepps, Kif11, Ccdc120, Bmi1, Ewsr1, Ghitm, Poldip2, Mfhas1, Pycr2, Abcc9, Prpf40b, Prr36, Snrnp48, Prkdc, Fyb2,
Tbc1d16, Cnpy4, Ptprm, Mettl28, Pagr1b, Tmem63c, Zwint, Hspa8, Stk32a, Mfsd6l, Dap3, Tmem106b, Mrpl37, Mbd6, Prkag3, Tbl1xr1, Spata24, Slc11a1, Pmaip1, Ulk4, Hs3st4, Calr, Mrps11, Tmed4, Chid1,
Kcnq1, Atp5mc2, Ccdc69, Emc1, Ubxn10, Tesk2, Emc10, Slc30a4, Ehbp1l1, Ankrd13d, Senp6, Tubgcp4, Nras, Rgl3, Mpdu1, Osmr, Lhfpl7, Tbc1d7, Marveld3, Raver1, Prkcq, Syt10, Ppp1r3e, Tmem120a, Mbp,
Sycp2, Gpat2, Tubb2b, Psmc3, Agfg2, Pla2g15, Dcdc2a, Rhot2, Sync, Kcnc1, Vars2, Hnrnpc, Cacna1s, Lxn, Morn5, Traf3, Rgs2, Eya4, Mettl17, Septin8, Kctd9, Nectin4, Ca7, Kdelr3, Fbxo10,
Maf1, Gtf2b, Hnrnpf, Tmem203, Mapk15, Dlk2, Mcrs1, Ssh1, Srl, Spring1, Dnmt3b, Ctnnd1, Mfap3, Eps8, Taf1b, Ccdc126, Zfp956, Atp6v0a1, Rab29, Derpc, Fbxo31, Tnk1, Cdc45, Xkr6, Opcml,
Dmgdh, Wdr41, Nek4, Eif2ak1, Tmem91, Mboat7, Lins1, Hopx, Inafm2, Cdc25a, Wdr53, Drd5, Abhd14b, Esrp2, Pigh, Map4k3, Riox2, Gyg1, Men1, Lmo7, Nono, Dync2li1, Mpped1, Supv3l1, Tnnt1,
Txnrd2, Stxbp3, Mrpl49, Cyb5r2, Mrpl32, Ptprg, Dynlt1, Adrb2, Ift57, Metap1, Miga2, Shfl, Itprip, Ighmbp2, Rwdd2a, Rexo4, Cox6b2, Gm26938, Dimt1, Ramp1, Armc5, Traf1, Pds5a, Plekho1, Gabbr2,
Aasdh, Rogdi, C1galt1c1, Rabl2, E2f1, Prxl2b, Rad51ap2, Ralgapa2, Ndrg1, Slc68a2, Gtf2h1, Dffb, Tcea2, Tia1, Xtbd1, Cdc34, Wwox, Osgep, Nelfcd, Gsdmd, Mfsd1, Fam199x, Lrr1, Fgfrl1, Jam2,
Csnk1g1, Cenatac, Plekhm2, Nbea, Actn2, St3gal5, Inka2, Apoe, Gm7008, D930048N14Rik, Zfp93, Osgepl1, Kcnk7, Bmpr1b, Nectin3, Khsrp, E2f7, Urb1, Hoxd8, Med22, Cyb5r1, Eif5, Recql4, Ints13, Cbx2,
G2e3, Gemin2, Kcnd1, Ttk, H2ac23, St6galnac6, Naga, Rnf8, Rtca, Gins4, Cryz, Gm10643, Mief1, Ugcg, Zfhx2, Prim1, Ctbp1, Tmem68, Zbtb38, Gpatch2, Aagab, Lhfpl4, Pafah1b1, Mt2, Mtus2,
Abhd12, Asic3, Mthfd2l, Gda, Ccdc17, Ankrd28, Ccdc107, Gtse1, Slc1a6, Cxcr4, Acvr1b, Relb, Thoc3, Zswim7, Slc6a17, Stn1, Map3k14, Fam124a, Zfyve27, Rasgef1c, Tnfaip2, Ehd2, Dusp2, Ptpn13, Septin6,
Cmtm8, Dna2, Cdadc1, Grin3a, Mtarc2, Poli, Alkal1, Sdccag8, Skor1, Pax5, Zbtb2, Tspyl2, Saal1, Dmd, Tanc2, Gk, Sp5, Cux1, Lsamp, Cbarp, Lrif1, Slc35b1, Klhl9, Hs3st6, Zfp148,
Frmd4b, Mapkap1, Cebpg, Acin1, Prkg1, Rassf7, Trmt61a, Srsf3, Tmc6, Ccdc6, Cry2, Gclm, Zmynd19, Gpbp1l1, Ythdf3, Sox7, Rbbp6, Tspan5, Gm6658, Crybg1, Zfp558, Xrcc6, Commd9, P2rx2, Cntrob,
Slc17a7, Stpg4, 9130213A22Rik, Pias4, Zmat5, Neu1, Usp31, Letm2, Tmem70, Celsr3, Prelid3b, Acp7, Lef1, Gm10715, Ndufa12, Usp2, Rnf135, Mpz, Zfp449, Mpnd, Mgme1, Ruvbl2, Cisd1, Inf2, Atp6v1c2,
Myg1, Cln8, Scarb2, Cplx3, Magi2, Gprasp1, Ehbp1, Egf, Ccdc38, Chst2, Tlcd3a, Tox2, Tubb6, Zfp462, Taz, St13, Ssx2ip, Mycn, Vps36, Slc25a11, Mboat2, Cyp4v3, Tut7, Ppa1, Cntn5,
Dis3l, Fst, Shf, Tarbp2, Cdkn2d, Nrn1, Dnajc13, Timm23, Trip6, Msh6, Ntng1, Shroom1, Rmnd5b, Casz1, Idua, Usp47, Atl2, Cstf3, Chac2, Tnip1, Iscu, Pld3, Krtcap3, Pip4k2b, Thsd7b,
Ptges3l, Wars1, Rbm11, Pfn4, Ctnna2, F8, Arhgap8, Gm10718, Csf3r, Rtkn, Trim39, Pithd1, L3mbtl2, Srsf11, Snrpd3, Sntg2, Stk38, Pea15a, Pbx4, Ercc6, Pcf11, Topbp1, Lypla2, Fez1, Dennd10,
Abcc3, Col19a1, Ncoa6, Tpcn1, Dpysl5, Rpl3, Aadat, Unc80, Tln1, Wdr4, Kif18a, Nprl3, 9530068E07Rik, Atp8b3, Pinx1, Map1lc3a, Taf13, Mns1, Msl2, Flcn, Snapin, Ndufa3, Ddx39a, Rpp25l, Ttyh1,
Fam76a, Csnk1a1, Atp23, Alyref, Cmya5, Vcan, Dsp, Sack1f, Zfp612, Dazap1, Tceanc2, Scd2, Nif3l1, Ranbp17, Ptpn23, Gde1, Pon2, Ylpm1, Hlx, Aasdhppt, Sdhaf2, Sh2b3, Scpep1, Bsg, Ap5z1,
Sft2d1, Dusp26, Lhx3, Zfp704, Smarcd2, Porcn, Erp44, Cops5, Syne3, Ankib1, Atxn1l, Fscn1, Armh1, Pgbd1, Mtch2, Arap1, Traip, Atg13, Mid2, Spata6, Nfasc, Slco4c1, Daglb, Zswim4, Agpat2,
Cetn2, Fth1, Ddit4l, Glyr1, Atp8a2, Grk2, Mctp2, Cpne8, Agap2, Fiz1, Sike1, Grwd1, Stam2, Arfgap2, Slc48a1, Eif2s3x, Tmco1, Rab11fip1, Pus3, Kif20a, B9d1, Setd3, Stx18, Tomm22, Parpbp,
Cpxm2, Kcnh3, Atp5mk, Scarb1, Ggcx, Tmf1, Cep126, Mast2, Rpap2, Pum3, Ipo8, Taf8, Dbn1, Zfp707, Acot9, Socs7, Lypd4, Tox4, Eif4enif1, Rad9a, Garem1, Ddit3, 1600014C23Rik, Mccc2, Samd8,
Kdm5a, Rrp1, Sufu, C2, Mrps12, Wdr46, Rad17, Mob3c, Fhod1, Mmp24, Scyl1, Pigx, Gak, Aktip, Mei4, Ccdc92b, Nfe2l1, Gramd4, Stat5b, Asrgl1, Rasl10a, Aldh6a1, Lrrc8a, Spcs1, Sgpp2,
Taok1, Tpra1, Tcof1, Slit2, Ankle2, Akap7, Rflna, Dapk3, Slc16a12, Cct4, Wnt3a, Misp, Ptprn, Ndufa10, Gm5447, Mdp1, Lamp5, Chp1, Usp32, Stt3b, Mynn, Nopchap1, Hmbox1, Igf1r, Hrh3,
Ahsa1, Dennd2d, Tor1aip2, Kctd10, Cdca5, Fam107b, Zfp512b, Scn3b, Xpot, Pglyrp1, Ckmt1, Crebzf, Icam1, Ndufs8, Palm, Paqr7, Tal1, Yrdc, Rpn2, Taok2, Gnb3, Rbis, Cftr, Pwp1, Cwc27,
Rragd, Wdr55, Dpf1, Optc, Tmem256, Tex30, Eef2k, Supt7l, Rps23rg1, Ruvbl1, Ndfip2, Dnaaf1, Adat3, Sco1, Orc3, Zbtb46, Klhl32, Oasl1, Cry1, Lhb, Zfp438, Spdye4b, Sav1, Frmpd1, Golga7,
Oxld1, Spsb1, Gnl3l, Lif, Mphosph9, Fam131b, Aste1, Nufip2, Asap1, Myom3, Mcm6, Pthlh, Mtmr4, Zmiz1, Luc7l, Apbb1, Rgs22, Spock3, Gnl2, Six1, Grin2b, Frrs1l, L1td1, Mllt10, Nipsnap1,
Gmnn, Repin1, Cacna1a, Gpatch11, Gnptab, Cfap69, Vezt, Slc40a1, Cnot4, Gpr20, Sqstm1, Shisa6, Card10, Ercc3, Yes1, Zfp846, Pdk3, Hook1, Cope, Rfc2, Ykt6, Zfp628, Prok2, Uqcrq, Nol10,
Ociad2, Lhfpl6, Acer3, Psrc1, Fads6, Prss48, Grhl2, Trpm8, Cpsf1, Ncbp3, Bod1, Mrpl28, Rbm6, Tapbp, Ell3, Fam149a, Fblim1, Bub3, Unc13b, Pick1, Gabrd, Igfbp4, Ppm1d, Ada, Dlg1,
Guk1, Pcdh19, Nedd4, Rbm25, Kcnj10, Pwwp2a, Ppil4, Ccdc146, Serpini1, Pebp1, Ddx47, Padi4, Pcnx4, Aplp2, St7l, 4930523C07Rik, Acsl6, B3gnt5, Sbds, Mrpl9, Sdc1, Abl1, Rbm38, Ccdc77, Uspl1,
Map3k15, Ube2j1, Eral1, Zdhhc24, Rprd1a, Kdm1a, Stk17b, Tspoap1, Agpat1, Hoxb3, Sgpl1, Rab11fip2, Atp13a3, Ache, Impa1, Zfp248, Atpsckmt, Rcbtb2, Mdfi, Ube2e1, Tap2, Med16, Snrpe, Gm5113, Cldn12,
Itpr2, Blcap, Pde4d, Slc67a2, Tmem45b, Tap1, Unkl, Fam149b, Lfng, Plce1, Scnn1g, Hoxd4, Gal3st1, Vps37d, Nup88, Vamp4, Cdpf1, Smagp, Sf3a2, Ucp2, Mrnip, Dhodh, Myl4, Snap23, Maskbp3,
Brsk1, Bnip3, Ca13, Cenpi, Dctn3, Cab39, Pdp1, Trim6, Usp10, Slc31a2, Dcun1d4, 2010109A12Rik, Gm10447, Anapc15, Kbtbd3, Amd1, Actb, Zfp407, Clpp, Hint2, Slc24a3, Tbc1d9, Tcf4, Septin11, Sec24a,
Ly6h, Chad, Nt5c1a, Clk2, Esco1, Shcbp1l, Slc19a1, Tm9sf1, Med8, Shprh, Tbcel, Gid8, Itgb3, St6galnac4, Rbm42, Dnajc1, Slc4a5, Nubp2, Atp13a2, Snx17, Prag1, Per2, Hspa12a, Hspg2, Man2c1,
D630045J12Rik, Ncoa4, Orai2, Nucb1, Hnrnph2, Tfg, Adgrb1, Lingo1, Ythdc1, Gm2a, Anapc4, Dpy30, Pou2af3, Abat, Cdip1, Wnt11, Sv2a, Morf4l1, Trrap, Dazap2, Racgap1, Zfp143, Ptdss2, Elf4, Hid1,
Nit1, Spin4, Mrpl3, Chsy3, Kcmf1, Mmp23, Camk2b, Ino80c, Epha6, Trub2, Arhgef11, Tm2d1, Nfia, Rfx6, Ap3m2, Tm2d2, Hykk, Mtmr10, Gle1, Zfp760, Gm10401, Ltbp4, Cfap299, Ccdc66, Slc6a16

Transcription factor: Ncaph2 (non-SMC condensin II complex, subunit H2)
